Organism: Homo sapiens
Source: Harmonizome dataset DisGeNET Gene-Disease Associations
Set type: disease
Association: gene-disease associations curated from genetic association studies
Measurement: genetic association by data aggregation from genome-wide association and other genetic association studies

Genes (57):
CEP290, TCTN2, RNF43, ACR, CCND1, TMEM67, PTGS2, TMEM107, SCT, B9D1, TMEM216, CEACAM7, TMEM231, PKHD1, BNIP3, CEP55, KRAS, CTSE, NPHP3, SOX17, RPGRIP1L, PLA2G4A, GNAS, DOCK11, SMUG1,
PGC, AKT1, CEL, DISP3, BRCA2, BRAF, OFD1, CC2D2A, CEACAM5, FOXE1, RBM8A, DZIP1L, RPGRIP1, BRCA1, PKD2, WDPCP, VHL, MT-CO2, PKD1, TPP1, SLIT2, MKS1, CSPP1, TP53, B9D2,
PSG2, PGR, WDR19, LYVE1, CEACAM3, CPQ, COASY

Gene list: Pancreatic Cyst
Link: https://www.disgenet.org/browser/0/1/0/C0030283
